Organism: Danio rerio
Source: Alliance of Genome Resources disease annotations
Evidence codes: IEA electronic annotation

Associated genes (8):
- prf1.6 (perforin 1.6): implicated via orthology, IEA based on PRF1 (Hsa)
- prf1.7 (perforin 1.7): implicated via orthology, IEA based on PRF1 (Hsa)
- prf1.2 (perforin 1.2): implicated via orthology, IEA based on PRF1 (Hsa)
- prf1.3 (perforin 1.3): implicated via orthology, IEA based on PRF1 (Hsa)
- rab27a (RAB27A, member RAS oncogene family): implicated via orthology, IEA based on RAB27A (Hsa)
- prf1.5 (perforin 1.5): implicated via orthology, IEA based on PRF1 (Hsa)
- prf1.9 (perforin 1.9): implicated via orthology, IEA based on PRF1 (Hsa)
- prf1.1 (perforin 1.1): implicated via orthology, IEA based on PRF1 (Hsa)

Further genes annotated to more specific terms (21):
apoea slc29a3 rc3h1b unc13d myo5aa rc3h1a npc1l1 elp1 mlphb stxbp2 stx11b.2 npc2.1 apoeb smpd1 mlpha myo5ab myo5b stx11b.1 npc1 stx11a npc2.2

Disease: non-Langerhans-cell histiocytosis
A histiocytosis that is characterized by the accumulation of histiocytes that do not meet the phenotypic criteria for the diagnosis of Langerhans cells.
Identifier: DOID:4330
Synonyms: Xanthoma Disseminatum
Parent terms: is a histiocytosis
Child terms with annotated genes: hemophagocytic lymphohistiocytosis (21); Niemann-Pick disease (5); sea-blue histiocytosis (2); Sinus Histiocytosis (1)
